Organism: Homo sapiens
Source: Enrichr library Achilles fitness
Set type: genes whose shRNA knockdown changes the fitness of a cancer cell line more than in other lines
Resource: http://www.broadinstitute.org/achilles

Fitness increased (43):
BTAF1 CELA2B CNNM4 COPZ1 EGFL6 EIF2B2 EIF5A EIF5AL1 ELL FAM120A FAU FIP1L1 HAUS1 HNF4G HOXC8 HOXD11 HRK INMT LMNA MAX MNT MYEF2 NUP214 NUP54 NUP58
OIP5 OR7E91P PCDHGA10 PMS2 POLR1C POLR3B PSMB3 PTGER3 RAB36 RANBP1 RNPEP RRM2 TARBP1 TPCN2 TUSC1 UBA1 ZNF497 ZNF521

Fitness decreased (60):
- SLC25A15 (solute carrier family 25 member 15)
- PSMD2 (proteasome 26S subunit ubiquitin receptor, non-ATPase 2)
- SKA2 (spindle and kinetochore associated complex subunit 2)
- XCL1 (X-C motif chemokine ligand 1)
- XCL2 (X-C motif chemokine ligand 2)
- NLRP3 (NLR family pyrin domain containing 3)
- MC3R (melanocortin 3 receptor)
- CYP2R1 (cytochrome P450 family 2 subfamily R member 1)
- BCL2L1 (BCL2 like 1)
- CHRNA4 (cholinergic receptor nicotinic alpha 4 subunit)
- CPN1 (carboxypeptidase N subunit 1)
- MDM4 (MDM4 regulator of p53)
- LYPLAL1 (lysophospholipase like 1)
- AGPAT3 (1-acylglycerol-3-phosphate O-acyltransferase 3)
- KCNJ15 (potassium inwardly rectifying channel subfamily J member 15)
- CST11 (cystatin 11)
- TRPM3 (transient receptor potential cation channel subfamily M member 3)
- GNG7 (G protein subunit gamma 7)
- RASGRP2 (RAS guanyl releasing protein 2)
- ATP6V0E1 (ATPase H+ transporting V0 subunit e1)
- PCDH15 (protocadherin related 15)
- MAD1L1 (mitotic arrest deficient 1 like 1)
- CBR3 (carbonyl reductase 3)
- GTF2A1L (general transcription factor IIA subunit 1 like)
- CYLD (CYLD lysine 63 deubiquitinase)
- LDHB (lactate dehydrogenase B)
- VAMP7 (vesicle associated membrane protein 7)
- RPL36A-HNRNPH2 (RPL36A-HNRNPH2 readthrough)
- MYO1A (myosin IA)
- CHRNB2 (cholinergic receptor nicotinic beta 2 subunit)
- SLC37A1 (solute carrier family 37 member 1)
- TAS2R42 (taste 2 receptor member 42)
- SLC25A40 (solute carrier family 25 member 40)
- PLOD1 (procollagen-lysine,2-oxoglutarate 5-dioxygenase 1)
- PDE6B (phosphodiesterase 6B)
- CTNNB1 (catenin beta 1)
- PAFAH1B1 (platelet activating factor acetylhydrolase 1b regulatory subunit 1)
- DNTT (DNA nucleotidylexotransferase)
- ERP29 (endoplasmic reticulum protein 29)
- RAB35 (RAB35, member RAS oncogene family)
- PRSS48 (serine protease 48)
- SUZ12 (SUZ12 polycomb repressive complex 2 subunit)
- BIRC8 (baculoviral IAP repeat containing 8)
- FAS (Fas cell surface death receptor)
- MAN2B2 (mannosidase alpha class 2B member 2)
- MYCBP2 (MYC binding protein 2)
- CCKBR (cholecystokinin B receptor)
- MORC1 (MORC family CW-type zinc finger 1)
- PSME1 (proteasome activator subunit 1)
- PTEN (phosphatase and tensin homolog)
- INSM2 (INSM transcriptional repressor 2)
- PDCD1 (programmed cell death 1)
- ITGB3BP (integrin subunit beta 3 binding protein)
- CENPU (centromere protein U)
- PSMD11 (proteasome 26S subunit, non-ATPase 11)
- RAB6B (RAB6B, member RAS oncogene family)
- ARF5 (ARF GTPase 5)
- PHF1 (PHD finger protein 1)
- EHBP1 (EH domain binding protein 1)
- HNRNPH2 (heterogeneous nuclear ribonucleoprotein H2)

Set: SW48-large intestine
